Organism: Homo sapiens
Source: miEAA, GO Annotations indirect mature

microRNAs (170):
hsa-miR-3150a-5p, hsa-miR-19a-5p, hsa-miR-214-5p, hsa-miR-6740-3p, hsa-miR-93-3p, hsa-let-7c-5p, hsa-miR-198, hsa-miR-7-5p, hsa-miR-15a-5p, hsa-miR-6831-5p, hsa-miR-6878-3p, hsa-miR-937-3p, hsa-miR-6811-3p, hsa-miR-4272, hsa-miR-2053, hsa-miR-4775, hsa-miR-99a-5p, hsa-miR-92b-5p, hsa-miR-27b-3p, hsa-miR-6514-3p, hsa-let-7d-5p, hsa-miR-3924, hsa-miR-520a-5p, hsa-miR-3150b-5p, hsa-miR-4650-3p,
hsa-miR-3660, hsa-miR-5001-3p, hsa-miR-6794-3p, hsa-miR-129-5p, hsa-miR-122b-5p, hsa-miR-1249-5p, hsa-miR-29a-3p, hsa-miR-216a-5p, hsa-miR-150-5p, hsa-miR-223-5p, hsa-miR-5580-3p, hsa-miR-8088, hsa-miR-548az-3p, hsa-miR-329-3p, hsa-miR-6760-5p, hsa-miR-302b-5p, hsa-miR-4282, hsa-miR-6744-3p, hsa-miR-19a-3p, hsa-miR-3920, hsa-miR-1304-5p, hsa-miR-3163, hsa-miR-423-3p, hsa-miR-500a-3p, hsa-miR-3674,
hsa-miR-4762-5p, hsa-miR-7852-3p, hsa-miR-6073, hsa-miR-548f-3p, hsa-miR-585-5p, hsa-miR-19b-3p, hsa-miR-648, hsa-miR-877-5p, hsa-miR-4667-3p, hsa-miR-5692a, hsa-miR-6797-5p, hsa-miR-155-5p, hsa-miR-3927-3p, hsa-miR-5011-5p, hsa-miR-324-3p, hsa-miR-6871-3p, hsa-miR-2116-5p, hsa-miR-3668, hsa-miR-3680-3p, hsa-miR-4727-5p, hsa-miR-195-5p, hsa-miR-598-5p, hsa-miR-4526, hsa-miR-484, hsa-miR-3912-5p,
hsa-miR-4790-3p, hsa-miR-95-5p, hsa-miR-345-3p, hsa-miR-216b-5p, hsa-miR-6765-5p, hsa-miR-6077, hsa-miR-200b-3p, hsa-miR-2114-5p, hsa-miR-196a-5p, hsa-miR-4280, hsa-let-7i-5p, hsa-miR-1277-5p, hsa-miR-607, hsa-miR-5682, hsa-miR-98-5p, hsa-miR-4443, hsa-miR-186-3p, hsa-miR-32-3p, hsa-miR-1913, hsa-miR-190a-3p, hsa-miR-125b-5p, hsa-miR-8485, hsa-miR-6888-3p, hsa-miR-19b-1-5p, hsa-miR-557,
hsa-let-7f-5p, hsa-miR-1178-3p, hsa-miR-4668-3p, hsa-miR-4757-5p, hsa-miR-4789-3p, hsa-miR-302d-5p, hsa-miR-27a-3p, hsa-miR-3671, hsa-let-7e-5p, hsa-miR-569, hsa-miR-4500, hsa-miR-3940-3p, hsa-miR-1470, hsa-miR-4458, hsa-miR-4789-5p, hsa-miR-507, hsa-miR-603, hsa-miR-5680, hsa-miR-502-5p, hsa-miR-6804-3p, hsa-miR-200c-3p, hsa-miR-3941, hsa-miR-429, hsa-miR-362-3p, hsa-miR-18a-3p,
hsa-let-7a-5p, hsa-miR-19b-2-5p, hsa-miR-450b-5p, hsa-miR-1827, hsa-miR-6749-3p, hsa-miR-548a-3p, hsa-miR-6507-5p, hsa-miR-6738-3p, hsa-miR-204-5p, hsa-miR-4682, hsa-miR-525-5p, hsa-miR-548e-3p, hsa-miR-29c-3p, hsa-miR-4454, hsa-miR-6884-3p, hsa-let-7g-5p, hsa-miR-15b-5p, hsa-miR-125a-5p, hsa-miR-544a, hsa-miR-670-5p, hsa-miR-4633-5p, hsa-let-7b-5p, hsa-miR-6885-3p, hsa-miR-6867-5p, hsa-miR-4469,
hsa-miR-6515-5p, hsa-miR-3161, hsa-miR-4643, hsa-miR-22-3p, hsa-miR-4699-5p, hsa-miR-548ar-3p, hsa-miR-548at-5p, hsa-miR-29b-3p, hsa-miR-4639-3p, hsa-miR-16-5p, hsa-miR-3664-5p, hsa-miR-22-5p, hsa-miR-4319, hsa-miR-142-3p, hsa-miR-3120-5p, hsa-miR-532-5p, hsa-miR-466, hsa-miR-4677-5p, hsa-miR-8063, hsa-miR-4732-3p

microRNA set: early viral transcription (GO:0019085)
